Organism: Mus musculus
Source: miEAA, miRTarBase mature

microRNAs (2):
- mmu-miR-149-5p
- mmu-miR-340-5p

microRNA set: Lpcat1
